Organism: Mus musculus
Source: miEAA, miRWalk Pathways mature

microRNAs (3):
- mmu-miR-181b-5p
- mmu-miR-190a-5p
- mmu-miR-34b-5p

microRNA set: mmu00750 Vitamin B6 metabolism
